Disease: mucocutaneous leishmaniasis
Species: Rattus norvegicus
Database: Alliance of Genome Resources disease annotations
Description: A leishmaniasis that involves a chronic inflammatory process involving the nasal, pharyngeal, and laryngeal mucosa, which can lead to extensive tissue destruction, caused by protozoan parasites belonging to the genus Leishmania. The infection is characterized by granulomatous lesion which can destroy upper respiratory tract mucosa.
Identifier: DOID:9155
Synonyms: cutaneous leishmaniasis, American; Mucocutaneous Leishmaniases; mucocutaneous leishmaniasis, American; New World cutaneous leishmaniasis
Parent terms: is a cutaneous leishmaniasis; is a upper respiratory tract disease
Evidence codes: IEA electronic annotation

Associated genes (2):
- Lta (lymphotoxin alpha): implicated via orthology, IEA based on LTA (Hsa)
- Tnf (tumor necrosis factor): implicated via orthology, IEA based on TNF (Hsa)
